microRNA set: RP11-24B19.3
Species: Homo sapiens
Database: miEAA, NPInter mature

microRNAs (1):
- hsa-miR-4644
